xeroderma pigmentosum group F
Mus musculus, Alliance of Genome Resources disease annotations

A xeroderma pigmentosum characterized by milder symptoms and later onset of skin cancer that has material basis in homozygous or compound heterozygous mutation in the ERCC4 gene on chromosome 16p13.

Identifier: DOID:0110848
Synonyms: Xeroderma Pigmentosum, Complementation Group F; xeroderma pigmentosum, type F; xeroderma pigmentosum, type F/Cockayne syndrome; xeroderma pigmentosum VI; XP6; XPF
Parent terms: is a xeroderma pigmentosum
Evidence codes: IEA electronic annotation; TAS traceable author statement

Associated genes (1):
- Ercc4 (excision repair cross-complementing rodent repair deficiency, complementation group 4): implicated, TAS (Ercc4<tm1Fwa>) PMID:14729965 | implicated via orthology, IEA based on ERCC4 (Hsa)
